hsa-miR-4676-5p
Homo sapiens, DIANA-TarBase v9

Targets supported by HITS-CLIP (10):
FEM1C, GBF1, HSPH1, KDM6A, PDE3B, PHF10, PPP1R12B, QSER1, SREBF2, UBR4
